FAM241A (Homo sapiens): relations recorded in MSigDB transcription factor motif sets

FAM241A has its expression controlled by ELF1; FOXO4; HAND1; SP1; SPI1.